GO term: cell-cell adhesion
Species: Schizosaccharomyces pombe
Database: Gene Ontology annotations
Description: The attachment of one cell to another cell via adhesion molecules.
Identifier: GO:0098609
Parent terms: is a cell adhesion
Child terms with annotated genes: adhesion between unicellular organisms (12); cell-cell adhesion in response to extracellular stimulus (2)
Aspect: biological process
Evidence codes: IEA electronic annotation; TAS traceable author statement

Genes annotated directly (4):
- pfl8 (glycoprotein): involved in, IEA
- SPOM_SPAPB2C8.01 (glycoprotein): involved in, TAS PMID:17870620
- SPOM_SPBC1348.08C (glycoprotein): involved in, TAS PMID:17870620; IEA
- pfl6 (glycoprotein): involved in, IEA

Further genes annotated to more specific terms (11):
gsf1, gsf2, mam3, pfl7, SPOM_SPBPJ4664.02, map4, pfl3, pfl4, pfl2, pfl9, pfl5
